# thiosulfate disproportionation III (rhodanese)

Organism: Homo sapiens
Source: HumanCyc, ConsensusPathDB

Genes (1):
TST
